Organism: Candidozyma auris
Source: Gene Ontology annotations
Aspect: biological process
Evidence codes: IEA electronic annotation

Genes annotated directly (1):
- B9J08_000984: acts upstream of or within, IEA

GO term: negative regulation of mitotic actomyosin contractile ring contraction
Any process that stops, prevents or reduces the frequency, rate or extent of mitotic actomyosin contractile ring contraction.
Identifier: GO:1903472
Synonyms: down regulation of contractile ring contraction involved in cell cycle cytokinesis involved in mitotic cell cycle; down regulation of cytokinesis, actomyosin ring contraction involved in mitotic cell cycle; down regulation of mitotic actomyosin contractile ring contraction; down-regulation of contractile ring contraction involved in cell cycle cytokinesis involved in mitotic cell cycle; down-regulation of cytokinesis, actomyosin ring contraction involved in mitotic cell cycle; down-regulation of mitotic actomyosin contractile ring contraction
Parent terms: is a negative regulation of mitotic cytokinetic process; is a regulation of mitotic actomyosin contractile ring contraction
Regulates: negatively regulates mitotic actomyosin contractile ring contraction
